Organism: Homo sapiens
Source: Enrichr library lncHUB lncRNA Co-Expression
Set type: genes whose expression correlates most with the named gene across public RNA-seq samples
Resource: https://amp.pharm.mssm.edu/lnchub/

Genes (100):
FAP, GAGE1, MAGEB1, FAM180A, GAGE12B, GAGE12D, CT47A12, TEX13B, SSX7, SUN3, OR51B4, PAGE3, CT47A8, RIN1, CT47A4, CT47A6, NAA11, BTG4, GAGE12C, COX7B2, GREP1, CGB1, CDC37L1, MAGEC2, GAGE12E,
SSX2, CT47B1, TRAM2, XAGE3, HBE1, TOMM6, CT47A5, XAGE1A, GAGE2E, SLCO6A1, FOSL1, IL23R, CALU, PANX3, GAGE12G, OR51B2, PPP2R5D, XAGE1B, CGB5, PAGE2B, GNGT2, CT47A3, PAGE2, CT47A2, HSF2BP,
ZNF560, FOXS1, LOXL1, RUNX2, FMR1NB, CT47A7, BEND6, ENTHD1, CCDC85B, TUBA3C, SSX2B, SSX1, ZNF277, FTHL17, MEA1, CT47A1, GAGE13, PAGE5, MMP13, CT47A9, GAGE10, REDIC1, GAGE12F, PPP4R3C, MAD2L1BP,
XAGE5, FOXR2, EMP3, GAGE12H, KLHL33, MAGEC3, GAGE2A, SGCZ, OR51B5, ADAD1, SUPT3H, CGB2, C12orf42, MAGEB3, GAGE12J, RRP36, FGF5, TEX29, SEMA7A, CGB7, CGB8, CGB3, CT47A11, CT47A10, SIGLEC15

Gene list: LINC01425
